Disease: pleomorphic xanthoastrocytoma
Species: Caenorhabditis elegans
Database: Alliance of Genome Resources disease annotations
Description: A low grade glioma that is characterized by pleomorphic and lipidized cells expressing GFAP often surrounded by a reticulin network and eosinophilic granular bodies.
Identifier: DOID:4852
Synonyms: Pleomorphic Xantho-astrocytoma; PXA
Parent terms: is a low grade glioma
Evidence codes: IEA electronic annotation

Associated genes (2):
- lin-45 (Raf homolog serine/threonine-protein kinase): implicated via orthology, IEA based on BRAF (Hsa)
- pole-1 (DNA polymerase epsilon catalytic subunit): implicated via orthology, IEA based on POL2 (Sce)
